Gene set: Tetanus
Species: Homo sapiens
Database: Harmonizome dataset DISEASES Text-mining Gene-Disease Association Evidence Scores 2025
Description: A primary bacterial infectious disease that results_in prolonged contraction of skeletal muscle fibers, has_material_basis_in Clostridium tetani, which produces tetanospasmin, a neurotoxin, which is carried to the brain and spinal cord, where it binds irreversibly to receptors inhibiting neurotransmission. Damaged upper motor neurons cannot control reflex responses to afferent sensory stimuli. (Experimental Factor Ontology, EFO_0005593)
Set type: disease
Association: gene-disease associations from automated text-mining of biomedical literature
Measurement: association by text-mining

Genes (1032):
CD4 VAMP2 IFNG CD8A IL2 IL4 VAMP3 LGALS4 CD19 CD27 VAMP7 IL10 VAMP1 TNF ALB CSF2 IL5 CD40LG CD40 CD28 CD86 CD80 IL6 DHRS2 IL17A
ITIH4 IL1B MYH14 FCGR3A TLR7 TLR9 CCR7 ERVW-1 TLR4 SNAP25 KCNJ2 FCGR3B IL13 GRIA1 FOXP3 CD38 CD69 SYT1 SNAP23 PVALB TLR2 SYN1 BDNF ERVFRD-1 ERV3-1
NCAM1 FCGRT SV2A TLR3 VAMP4 STX4 TNFSF13B ITGAX IFNA1 GRIN2B CR2 IL15 UNC13B TLR5 SELL CXCR5 PTPRC CD83 RIC8B SLC17A7 STX1A SLC4A1 IL7 MBP DLG4
TGFB1 PXDN SLC17A6 CTLA4 PXDNL VTI1B GRIN2A LAMP1 HLA-A CALM3 INS IL1A CALML6 CALML4 CALML3 CALML5 IL7R NAPA CRP SYN2 SLC32A1 GRIA2 MUC1 SYN3 GAD2
TNFRSF13B MFSD6 CD276 FCGR2B GZMB ICOS STX3 SYP CCL3 FOS HLA-DRB1 IFNB1 PRF1 CD209 TLR8 NGF CD1C RYR1 MYD88 ITGAM TBX21 ACE2 BCR CXCR3 ATAD1
TNFRSF4 VAMP8 CAMK2A CTAG1B CD1D LOC102723407 CXCL8 PMEL NTRK2 SYT2 APP FCGR2A CXCL10 LY75 LY75-CD302 TNFRSF13C CCR5 IL18 SDC1 TFRC CD2 MOG SV2B AICDA TNFRSF10A
CREB1 SV2C CADPS FAS SERPINB4 CD274 TRPA1 ICAM1 CCL2 GAD1 GOLPH3 MAGEA1 INSM2 CCL4 CENPV C3 CHAT CCR6 DNAH8 TNFRSF9 IL22 RAB5A CLEC7A TNFRSF25 CD1B
PRDM1 CD58 CCRL2 CD34 SERPINB3 ERBB2 MAGEA3 HSPD1 ACTB ENPEP OXT CD5 NELFCD SYT7 PRKACA PRKACG TLR1 CDR2 PRKACB ACKR2 ZBTB22 RAB11A RAG2 GAPDH KCNA3
CSF3 B3GAT1 CKM CIAO3 FCGR1A HTRA1 CKMT2 EPYC NAALADL1 CXCR4 ITGA4 CKMT1B CCL5 CKB ITGAE EEF1A2 FURIN TAC1 RAG1 STXBP1 GP2 AKT1 LTF DOCK8 KCNN3
CD1E FLT3LG SYT4 RAB3A PDYN RBFOX3 IL9 BCL6 ATP2A1 BTK ITGAL CD22 MTOR CD1A SST FASLG STAT3 IL2RA TYR GDNF CD70 NPY FN1 NGFR THY1
TH PFAS GFAP CD44 RIMS1 GPT UNC13A IDO1 NFKB1 IL13RA2 DUSP5 LGMN HLA-B GLB1 RYR2 MYOM2 ZP3 STAT1 PIGR IL21R TRPV1 TG ICAM3 GPHN ACKR1
NOD2 STXBP5 STX1B CCL21 GRM5 CXCL9 HOMER1 IGF1 LAG3 CTRB2 IL3 HLA-DQB1 CTSS SRC CTRB1 WAS MB DENND11 CLEC9A ARC IL4R GYPC CASP1 ENTPD1 YKT6
HLA-DMA EGF TET1 HCRT CSF1R PAX7 FUT4 CXCL12 SYK IFNA2 HSPA4 STX7 CD207 SLC18A3 CD24 ITGB2 PECAM1 IL3RA SNAP91 ACE LOC102723996 VAMP5 POMC PDCD1 CACNA1C
SLC18A2 RHO SOD1 STX2 SLC6A5 TNFRSF17 STIM1 GRIN1 GATA3 CNR1 ANKRD27 PRTN3 FCRL4 EEA1 CCR9 ITPR1 LTA MAPK3 MME MAGED4B HAVCR2 H2BC21 LCK ALLC AGRP
IGLL5 CXCL13 ZAP70 PIK3CD IL12RB1 GRIA3 CASP3 SFTPA1 JUN AGRN CDC42 IRF4 NTS BCL2 IL33 MBL2 TNFSF4 AMPH CD247 SFTPA2 FGF2 IL2RG PTPRN SLC17A8 CALB1
MAPK8IP2 FCRL5 NTRK1 CLEC4E DUSP1 CCR10 KLRK1 TLR6 TYRP1 PIK3CG IFIH1 GRIA4 DSG1 USP45 SH2D1A ITPR3 EGFR CD52 TFDP3 MYOG FIMP1 CD81 SUCO PIK3CB MAGED4
F2 WDR11 EXOC4 RELN CAV1 MYH2 CD33 IRF3 GALE ACKR4 GRM6 FOLH1 EEF2 FYN CLEC4C BIN1 CCL19 PLCG1 PIK3CA LRBA LOX EMX1 ATP12A BIRC5 CTSB
ATP4A CFP JCHAIN DSG3 ICOSLG DRD2 UTRN MAGT1 ADCY10 P2RX2 MAGEA10 RAB4A CCL20 TTN F3 STIM2 CACNG2 NTF4 GRM1 SCN1A HBEGF TNFRSF18 KLRB1 NLRP3 STX6
ADA CD79B SLCO6A1 KNG1 WT1 PDCD1LG2 CREM CASQ1 SPN NRXN2 LTB ACHE SNAP47 MYH6 PDCL PICK1 NSF IL1R1 TOR1A CEACAM5 THBD SLC6A3 EMB HLA-DPB1 IL17F
MPPE1 NRXN1 CAMK4 LALBA B2M IFNA17 CTSE FNBP1L IDO2 LEP CYCS CTSD IRF7 KLRG1 APOE SLC1A2 MYC PRSS38 KLK3 HLA-DQA1 VTI1A RYR3 MPO SLC1A3 GRIN2C
CD68 DMD C4A JAK3 PF4 TMSB10 CX3CR1 BACE1 IL15RA TSLP CALR HSP90AB1 ENO2 IL21 ADRB2 RHD MAPT MYH1 HSP90AA1 NTF3 TP53 NOS1 SIRPA CEACAM8 ST8SIA2
MYOD1 DDX53 CXCL1 CACNA1S CD79A RABIF PSEN1 IRAK4 HP CSF1 SYNDIG1 TMPRSS2 SYT3 AGFG1 CNTF TNFRSF1A MYH3 DNM1 CARMIL2 MYH4 MRC1 PEX19 CTRL CCR2 KIR2DL4
GRIN2D KCNA1 ANTXR2 PLAT PRSS57 SLC17A9 AIF1 CCL11 STAT5B BCL2L1 ARRB1 EPHA2 CD63 IFNGR1 ANXA5 SERPINA1 IGDCC3 SLC12A5 FBXO32 FCER2 CD248 MSTN HLA-C IL6R CALCA
GCG MRPL58 MECP2 IFNA8 SCN4A BLNK VCAM1 NES EGR1 TIGIT DPP4 IFNA21 GNRH1 IFNA14 SYPL2 RCVRN MUSK SNCA IFNA13 GYPA IFNA4 IFNA10 GNLY CLEC6A CAMP
IFNA5 VIP ITPR2 DENND2B CSN2 TXN CD74 IFNA16 SH2D3A LMLN IFNA7 ARG1 IFNA6 AIM2 TIRAP SLC6A1 STAT6 GHITM XBP1 DLG1 PRKCG ZP4 SIM1 DCLRE1C MYH8
NCR1 DRD1 PMCH AGT CPE CARD9 CORO1A NLGN2 OXTR CLEC4A IL2RB EXOC3 AMBP STAT5A UCHL1 CD36 IGLL1 GNG8 RHOA APOH HPRT1 CD47 GRIP1 TRIM21 AOC3
SLC30A3 HTT DAG1 NEB EDNRB CDK5 SIGLEC1 CIITA HLA-DPA1 CALB2 CCL22 ARRB2 TACR1 IL31 DLG3 PIK3C2A KLRD1 NFKBIA LYN DCX AIRE PIK3C3 EPO OPRM1 RAPGEF3
STON2 RORC NPAS4 ERC1 BCHE PYDC1 FMR1 RAPGEF4 DLG2 SCARB1 PLG MAP2 GH1 SCARB2 PRNP MAPK8IP1 GAP43 CXCL11 SLC2A4 CD163 CX3CL1 AQR TPO DCT SEC22B
ARF6 IFI30 NT5E PTGS2 DHX58 ITGB1 KITLG SCN8A S100B ACTA1 RPH3A S1PR1 SRR PKD2L1 PCSK9 NRP1 CAMLG MMP10 KLRC1 CFL2 TNFSF9 XCR1 ASIC2 GAL SYT10
SLC26A5 LCP2 KLRC2 KCNK2 ALPP PCSK5 TPH1 MAG FGD1 CCK MYLK2 OLIG2 CD200 ESR1 GNAQ GTPBP1 PLEK AMHR2 NLGN1 SERPINF2 ACTN3 PLEKHG5 STX12 PVR ARG2
PDE4A MSLN CRH PDE6B ADORA1 KCNB1 SYNPR PDC IL10RA MCU FOLR1 GSK3B SOX3 KCNMA1 HLA-E EARS2 DST CCL17 TK2 GPT2 FCER1G ANXA2 CFL1 XIAP NRG1
PAX5 MS4A1 ENTPD3 PLP1 TRPM8 MYO5A ENTPD8 EPS15 PLEK2 CGAS MAN1A1 BRD3 PSCA CD3E CSPG4 STX5 IDH1 NAPG BTN2A1 SHANK2 PHGDH NTSR1 ITSN1 SLAMF1 SELE
C1GALT1C1 CEL ENTPD2 JSRP1 UNC93B1 GALP PPP1R1B COPS9 CYBB IRF1 AMIGO2 IFNAR1 HLA-DRA ANTXR1 CACNA1A CACNG8 HEBP2 SNAP29 MYBPC2 CAMK2G TRIM63 MYF5 PSEN2 NPTXR CD3D
PSMB9 EOMES RAB8A LEPR IL1RN GJA1 CTSG VIPR1 NLGN3 CAMK2B PLCG2 SERPING1 ATP2A2 VAV1 FGF7 CPLX1 BTN3A1 CPLX2 LY96 CR1 NTRK3 DBH SELP SECISBP2L FUT2
CAV2 OPN4 IRAK1 NCR3 CLTCL1 AKAP5 AHR GRIK2 CNST CD9 IRF8 ITK CD72 VPS29 GRM2 SNAPIN CACNA1D EEF1A1 DNTT GUSB PFN4 COL17A1 DISC1 REN AFP
ALPG ADCY8 SLC30A10 GRIK1 UNC13C SCN10A PFN3 ITGA2 RO60 LAIR1 NANP AGBL2 CD7 CD46 HSP90B1 TYK2 MMP9 PGLS GJB6 SCGB2A2 FSTL1 TERT A2M DUSP8 BTLA
EPRS1 STX8 SYT12 SLC12A2 FCER1A TLR10 CD3G CACNA1B GLUL LRP1 CD93 CYP27A1 ADORA2A LPP ALDH7A1 TMPRSS15 GRIN3A CCL25 LILRB1 DEGS1 PPARG CCR3 G6PD BTNL9 PIGG
HDAC9 ITSN2 IFNGR2 JAK1 NEFH TNFRSF8 TGM2 BAMBI EPHA1 KCNJ10 MYO5B IKBKG NLRC4 PRKCA ALPI SLC30A8 CCR1 HLA-DQA2 PF4V1 THPO KISS1 FCAR ASPH SCN11A CETP
NOD1 RGS14 SH2D3C BTN1A1 SLAMF6 XCL1 PFN1 RPLP2 THBS1 NSL1 MADCAM1 NR4A1 NMS GHRL FKBP1A EXOC7 IKZF1 RPS6KB1 RORB FYB1 PGM3 ALG11 GSR SOCS3 MCEE
PPARGC1A BEST1 CCL7 EFNA5 RAB34 LILRB4 AP5B1 HIF1A POTEF LIF CTSL KARS1 CD59 BTNL8 TBL1X WDFY2 REL STX19 SHANK1 SEMA3A STUB1 CTF1 CLTC SYT6 TRPC1
MX1 ZNF185 PDGFRA MAF P2RX3 TTR SLC6A4 PTEN TRAF6 AVP PRKCD SLC2A1 STAT4 SLN STEAP1 F8 CEMP1 BTN3A2 MIF NFKB2 ATM CDH1 HSPA8 ERMAP TRDN
SYNJ1 RAB3IL1 FGF17 LIMK1 HMGB1 CAV3 FGF4
